Disease: antithrombin III deficiency
Species: Rattus norvegicus
Database: Rat Genome Database disease ontology annotations
Description: A thrombophilia that is characterized by the tendency to form clots in the veins.
Identifier: DOID:3755
Synonyms: antithrombin 3 deficiencies; Antithrombin 3 Deficiency; ANTITHROMBIN DEFICIENCY; Antithrombin III Deficiencies; AT3D; AT III deficiency
Parent terms: is a autosomal dominant disease; is a autosomal recessive disease; is a thrombophilia; is a blood protein disease; is a Inherited Blood Coagulation Disease
Evidence codes: ISO sequence orthology; ISS sequence or structural similarity

Genes annotated directly (3):
- Ggcx (gamma-glutamyl carboxylase): ISO from ClinVar PMID:25741868
- Mapk10 (mitogen activated protein kinase 10): ISO from ClinVar
- Serpinc1 (serpin family C member 1): ISO from OMIM; ISO from ClinVar PMID:10077734; ISO from CTD PMID:6435583; 1 more | susceptibility, ISO PMID:3162535
